Set: Methylation Pathways WP704
Species: Homo sapiens
Database: Enrichr library WikiPathways 2024 Human
Set type: genes taking part in a curated pathway
Resource: https://www.wikipathways.org/

Genes (9):
- TPMT (thiopurine S-methyltransferase)
- MAT2B (methionine adenosyltransferase 2 non-catalytic beta subunit)
- HNMT (histamine N-methyltransferase)
- MAT1A (methionine adenosyltransferase 1A)
- MAT2A (methionine adenosyltransferase 2A)
- COMT (catechol-O-methyltransferase)
- INMT (indolethylamine N-methyltransferase)
- NNMT (nicotinamide N-methyltransferase)
- PNMT (phenylethanolamine N-methyltransferase)
